GO term: nicotinamide riboside catabolic process
Species: Mus musculus
Database: Gene Ontology annotations
Description: The chemical reactions and pathways resulting in the breakdown of nicotinamide riboside, the product of the formation of a glycosidic bond between ribose and nicotinamide.
Identifier: GO:0006738
Synonyms: N-ribosylnicotinamide catabolic process; nicotinamide riboside breakdown; nicotinamide riboside catabolism; nicotinamide riboside degradation
Parent terms: is a nicotinamide riboside metabolic process; is a pyridine nucleoside catabolic process
Aspect: biological process
Evidence codes: ISO sequence orthology

Genes annotated directly (2):
- Pnp (purine-nucleoside phosphorylase): involved in, ISO
- Pnp2 (purine-nucleoside phosphorylase 2): involved in, ISO
